Compound: PD119865
Species: Homo sapiens
Database: Probes & Drugs

Targets (4):
- HDAC6 (histone deacetylase 6): biochemical pActivity 6.26
- HDAC4 (histone deacetylase 4): biochemical pActivity 6.48
- HDAC1 (histone deacetylase 1): biochemical pActivity 5.24
- HDAC3 (histone deacetylase 3): biochemical pActivity 5.46
